EPHA2 (EPH receptor A2)
Homo sapiens, KEA3, STRING.bind library

Content: physical partners from STRING

Interacting proteins (51):
GRB2 CASK PDZD2 ERBB2 VAV2 GRAP ADAM10 EPHB6 EFNA2 GRID2IP GRAPL VAV3 EFNB1 ARHGEF16 EFNA5 CAV1 PIK3CA GIT1 SHC1 ACP1 BIRC6 GRN LNX1 EPHA1 DLG5
GRAP2 NCK1 SGK3 SRC SOCS2 EFNB3 HSP90AA1 ELMO2 GPRC5A PATJ MAGI3 CDH2 IGDCC3 A1BG-AS1 PIK3R2 CDCP1 EFNA4 EFNA3 NGEF EPHA3 EFNB2 TIAM1 PIK3R1 MMP14 EFNA1
EPHA4
